ATP Metabolic Process (GO:0046034)
Homo sapiens, Enrichr library GO Biological Process 2026

Set type: genes annotated to a Gene Ontology biological process
Resource: http://www.geneontology.org/

Genes (65):
ABCC6 AK4 ALDOA ALDOB ALDOC ATP1A2 ATP1B1 ATP5F1A ATP5F1B ATP5F1C ATP5PO BAD CLPX COX11 CTNS ENO1 ENO2 ENO3 ENO4 ENPP1 ENPP3 FIGNL1 GAPDH GAPDHS GCK
GPI HK1 HK2 HK3 HKDC1 HSPA1A HSPA1B HSPA8 LDHA MYH3 MYH4 MYH6 MYH7 MYH8 NADK NMNAT1 NT5E NUDT2 NUDT5 OLA1 PARG PARP1 PFKFB1 PFKFB2 PFKFB3
PFKFB4 PFKL PFKM PGAM2 PGAM4 PGK1 PGK2 PGM1 PKLR PKM PRKAG2 SLC25A13 TGFB1 TPI1 UCP2
